Gene set: TG(20:1(11Z)/20:4(8Z,11Z,14Z,17Z)/o-18:0)
Species: Homo sapiens
Database: Harmonizome dataset HMDB Metabolites of Enzymes
Link: http://www.hmdb.ca/metabolites/HMDB50793
Set type: metabolite
Association: protein-metabolite associations by manual literature curation
Measurement: association by literature curation

Genes (34):
- APOE (apolipoprotein E)
- DGAT1 (diacylglycerol O-acyltransferase 1)
- APOA1 (apolipoprotein A1)
- CPT1A (carnitine palmitoyltransferase 1A)
- PLB1 (phospholipase B1)
- PNPLA4 (patatin like domain 4, phospholipase and triacylglycerol lipase)
- PNLIPRP1 (pancreatic lipase related protein 1)
- APOA5 (apolipoprotein A5)
- LIPF (lipase F, gastric type)
- CES1 (carboxylesterase 1)
- CPT1B (carnitine palmitoyltransferase 1B)
- DGAT2 (diacylglycerol O-acyltransferase 2)
- LIPG (lipase G, endothelial type)
- MTTP (microsomal triglyceride transfer protein)
- PNLIPRP2 (pancreatic lipase related protein 2 (gene/pseudogene))
- LIPE (lipase E, hormone sensitive type)
- P4HB (prolyl 4-hydroxylase subunit beta)
- MOGAT3 (monoacylglycerol O-acyltransferase 3)
- MOGAT1 (monoacylglycerol O-acyltransferase 1)
- SLC27A1 (solute carrier family 27 member 1)
- PNPLA3 (patatin like domain 3, 1-acylglycerol-3-phosphate O-acyltransferase)
- LPL (lipoprotein lipase)
- MOGAT2 (monoacylglycerol O-acyltransferase 2)
- APOC3 (apolipoprotein C3)
- PNLIP (pancreatic lipase)
- LIPC (lipase C, hepatic type)
- CETP (cholesteryl ester transfer protein)
- LIPA (lipase A, lysosomal acid type)
- APOA4 (apolipoprotein A4)
- APOB (apolipoprotein B)
- MGLL (monoglyceride lipase)
- CEL (carboxyl ester lipase)
- CPT2 (carnitine palmitoyltransferase 2)
- CD36 (CD36 molecule (CD36 blood group))
